Organism: Schizosaccharomyces pombe
Source: Gene Ontology annotations
Aspect: biological process
Evidence codes: IBA biological aspect of ancestor; IEA electronic annotation

Genes annotated directly (1):
- tif471: involved in, IBA; IEA

Genes annotated directly: involved in, IEA; IBA (7):
eif21 tif11 tif302 tif303 tif306 tif45 tif452

Genes annotated directly: involved in, IEA (8):
- tif6
- tif5
- mti3
- mti2
- sui1
- tma22
- tif212
- tif1102

Genes annotated directly: involved in, IBA (10):
rli1, tif222, psi1, tif308, tif307, moe1, tif52, int6, gcn3, tif211

Complexes and other annotated entities (1):
- Eukaryotic translation initiation factor 2B complex: involved in, IEA

Further genes annotated to more specific terms (28):
mug178, tif310, tif213, tif223, tif1, SPOM_SPCC825.01, tif313, tma20, sce3, asc1, sum3, ppr4, mdm28, cbp8, tif225, mpa1, mrh5, mtf2, dhx29, tif301, sum1, cbp7, mrp51, ppr10, sls1,
tif224, uri1, fmt1

GO term: translational initiation
The process preceding formation of the peptide bond between the first two amino acids of a protein. This includes the formation of a complex of the ribosome, mRNA or circRNA, and an initiation complex that contains the first aminoacyl-tRNA.
Identifier: GO:0006413
Synonyms: translation initiation
Parent terms: is a metabolic process; part of translation
Child terms with annotated genes: cytoplasmic translational initiation (38); mitochondrial translational initiation (14)
